# Autosomal recessive spastic paraplegia type 39

Organism: Homo sapiens
Source: Orphanet rare diseases and associated genes

A rare autosomal recessive complex spastic paraplegia characterized by upper motor neuron involvement and peripheral neuropathy with an onset between childhood and early adulthood. Patients present with progressive spasticity, hyperreflexia, and distal upper and lower muscle wasting. Reduced cognitive functioning and cerebellar ataxia have also been reported. MR imaging may reveal cerebellar and/or spinal cord atrophy.

Associated genes (1):
- PNPLA6 (patatin like domain 6, lysophospholipase): disease-causing germline mutation(s), PMID:18313024

Identifier: ORPHA:139480
Parent terms: is a Disorder of phospholipids, sphingolipids and fatty acids biosynthesis with central nervous system predominant involvement; is a Neurometabolic disease; is a Autosomal recessive complex spastic paraplegia
